Organism: Homo sapiens
Source: Harmonizome
curated annotations of genes with molecular functions

porphobilinogen synthase activity: ALAD
  Catalysis of the reaction: 2 5-aminolevulinate = 2 H(2)O + H(+) + porphobilinogen. (Gene Ontology, GO_0004655)
1-phosphatidylinositol 4-kinase activity: PI4K2A, PI4K2B, PI4KA, PI4KB
  Catalysis of the reaction: 1-phosphatidyl-1D-myo-inositol + ATP = 1-phosphatidyl-1D-myo-inositol 4-phosphate + ADP + 2 H(+). (Gene Ontology, GO_0004430)
glycine C-acetyltransferase activity: GCAT
  Catalysis of the reaction: acetyl-CoA + glycine = L-2-amino-3-oxobutanoate + CoA + H(+). (Gene Ontology, GO_0008890)
methyl-CpNpG binding: ZBTB4
  Interacting selectively and non-covalently with a methylated cytosine/unspecified/guanine trinucleotide. (Gene Ontology, GO_0010428)
3-oxoacyl-[acyl-carrier-protein] reductase (NADPH) activity: CBR4
  Catalysis of the reaction: (3R)-3-hydroxyacyl-[acyl-carrier protein] + NADP+ = 3-oxoacyl-[acyl-carrier protein] + NADPH + H+. (Gene Ontology, GO_0004316)
ribonuclease E activity: PPP1R8
  Catalysis of the cleavage of single-stranded RNA that is monophosphorylated at its 5'-end; cleavage occurs predominantly at 5 nucleotides from the 5'-end and in A + U-rich regions, and is blocked by the presence of a 5'-triphosphate group. (Gene Ontology, GO_0008995)
thromboxane A2 receptor activity: TBXA2R
  Combining with thromboxane A2 (TXA(2)) and transmitting the signal across the membrane to activate an associated G-protein. (Gene Ontology, GO_0004961)
hydroxypyruvate reductase activity: GRHPR
  Catalysis of the reaction: D-glycerate + NADP+ = hydroxypyruvate + NADPH + H+. (Gene Ontology, GO_0016618)
beta-adrenergic receptor activity: ADRB1, ADRB2, ADRB3
  Combining with epinephrine or norepinephrine to initiate a change in cell activity via activation of a G protein, with pharmacological characteristics of beta-adrenergic receptors; the activity involves transmitting the signal to the Gs alpha subunit of a heterotrimeric G protein. (Gene Ontology, GO_0004939)
IMP 5'-nucleotidase activity: NT5C1A, NT5C2, NT5E
calcitonin receptor binding: CALCA, CALCB
  Interacting selectively and non-covalently with a calcitonin receptor. (Gene Ontology, GO_0031716)
prostanoid receptor activity: PPARG
  Combining with a prostanoid, any compound based on or derived from the prostanoate structure, to initiate a change in cell activity. (Gene Ontology, GO_0004954)
sulfide:quinone oxidoreductase activity: SQOR
  Catalysis of the reaction: hydrogen sulfide + a quinone = S0 + a hydroquinone. (Gene Ontology, GO_0070224)
growth hormone receptor activity: GHR
adenine phosphoribosyltransferase activity: APRT
  Catalysis of the reaction: AMP + diphosphate = adenine + 5-phospho-alpha-D-ribose 1-diphosphate. (Gene Ontology, GO_0003999)
protein-disulfide reductase (NAD(P)) activity: PGK1, TXN, TXNDC17
  Catalysis of the reaction: protein-dithiol + NAD(P)+ = protein-disulfide + NAD(P)H + H+. (Gene Ontology, GO_0047134)
alpha2-adrenergic receptor activity: ADRA2A, ADRA2B, ADRA2C
  Combining with epinephrine or norepinephrine to initiate a change in cell activity via activation of a G protein, with pharmacological characteristics of alpha2-adrenergic receptors; the activity involves transmitting the signal to the Gi alpha subunit of a heterotrimeric G protein. (Gene Ontology, GO_0004938)
diolein transacylation activity: PNPLA2, PNPLA3, PNPLA4
  Catalysis of the reaction: diolein + mono-olein = triolein + glycerol. Mono-olein, also known as mono-oleoylglycerol, is the monoglyceride formed from oleic acid, 9-octodecenoic acid; diolein is also known as dioleoylglycerol, and triolein as trioleoylglycerol and olein. (Gene Ontology, GO_0051265)
phenylpyruvate tautomerase activity: AMH, DDT, DDTL
  Catalysis of the reaction: keto-phenylpyruvate = enol-phenylpyruvate. (Gene Ontology, GO_0050178)
NADHX epimerase activity: NAXE, YJEFN3
  Catalysis of the reaction: (R)-NADHX = (S)-NADHX. (Gene Ontology, GO_0052856)
somatostatin receptor binding: SHANK1
  Interacting selectively and non-covalently with a somatostatin receptor. (Gene Ontology, GO_0031877)
folic acid:proton symporter activity: SLC46A1
ornithine decarboxylase inhibitor activity: OAZ1, OAZ2, OAZ3
  The stopping, prevention or reduction of the activity of the enzyme ornithine decarboxylase. (Gene Ontology, GO_0008073)
tRNA-uridine aminocarboxypropyltransferase activity: DTWD1, DTWD2
purine nucleotide binding: FAM114A2, PNKP, UCP1
  Interacting selectively and non-covalently with purine nucleotides, any compound consisting of a purine nucleoside esterified with (ortho)phosphate. (Gene Ontology, GO_0017076)
phosphatidylethanolamine transfer activity: BLTP1, MTTP, PLTP
P2Y1 nucleotide receptor binding: DLG4
  Interacting selectively and non-covalently with a P2Y1 nucleotide receptor. (Gene Ontology, GO_0031812)
myosin light chain binding: CXCR4, IQGAP3, MYH8, MYLK2, MYOC, SPATA6
  Interacting selectively and non-covalently with a light chain of a myosin complex. (Gene Ontology, GO_0032027)
protein C-terminal carboxyl O-methyltransferase activity: ICMT, LCMT1
  Catalysis of the transfer of a methyl group to the oxygen atom of a carboxyl group at the C-terminal of a protein. (Gene Ontology, GO_0003880)
2-hydroxy-ATP hydrolase activity: NUDT1

Collection: GO Molecular Function Annotations 2023
